# Brush cell (Tuft cell), Pancreas, Pancreatic Ductal Adenocarcinoma

Organism: Mus musculus
Source: CellMarker 2.0
Tissue: Pancreas
Condition: Pancreatic Ductal Adenocarcinoma

Marker genes (3):
- Dclk1 (doublecortin-like kinase 1): experiment (PMID 32882403)
- Pou2f3 (POU domain, class 2, transcription factor 3): experiment (PMID 32882403)
- Vav1 (vav guanine nucleotide exchange factor 1): experiment (PMID 32882403)

Cell Ontology: CL:0002204
Papers: The Gustatory Sensory G-Protein GNAT5 Suppresses Pancreatic Cancer Progression in Mice. Cellular and molecular gastroenterology and hepatology 2020 (PMID 32882403)
